Organism: Mus musculus
Source: miEAA, GO Annotations indirect mature

microRNAs (1):
mmu-miR-301b-3p

microRNA set: negative regulation of defense response to virus by host (GO:0050689)
